GO term: dUMP biosynthetic process
Species: Escherichia coli K-12
Database: Gene Ontology annotations
Description: The chemical reactions and pathways resulting in the formation of dUMP, deoxyuridine monophosphate (2'-deoxyuridine 5'-phosphate).
Identifier: GO:0006226
Synonyms: dUMP anabolism; dUMP biosynthesis; dUMP formation; dUMP synthesis
Parent terms: is a pyrimidine deoxyribonucleoside monophosphate biosynthetic process; is a pyrimidine deoxyribonucleotide biosynthetic process; is a dUMP metabolic process
Aspect: biological process
Evidence codes: IBA biological aspect of ancestor; IDA direct assay; IEA electronic annotation; IMP mutant phenotype

Genes annotated directly (3):
- yfbR (dCMP phosphohydrolase): acts upstream of or within, IMP PMID:17827303
- dut (dUTP diphosphatase): acts upstream of or within, IDA PMID:8798636 | involved in, IDA PMID:11257499; IEA; IBA
- dcd (dCTP deaminase): involved in, IEA
